Organism: Homo sapiens
Source: miEAA, GO Annotations indirect mature

microRNAs (3):
hsa-miR-21-5p hsa-miR-215-5p hsa-miR-192-5p

microRNA set: asparagine catabolic process via L-aspartate (GO:0033345)
